# PRRX2 (paired related homeobox 2)

Organism: Homo sapiens
Source: ChEA3 tissue library, lung
Content: genes co-expressed with the factor in samples of this tissue

Co-expressed genes (300):
SYDE1, CHRM2, SCARF2, COL1A1, MFGE8, MXRA8, FST, COL12A1, RGMB, P3H3, EFEMP2, GPR176, LOXL1, ZNF469, FOXL1, WNT5B, WNT5A, ANO4, ADAMTS2, TMEM158, COL6A2, DKK3, CHAC1, FMN2, VASN,
ITGA5, EVA1B, LOXL2, SALL1, ARSJ, LOX, TPM2, EXT1, TRAM2, CLEC11A, MMP14, FAM20C, CD248, RECK, COL6A3, PDLIM7, SLC39A13, CSDC2, SCARA3, EHD2, PCDHGB5, NID2, AC008522.1, MARVELD1, BDKRB1,
FBN2, COL6A1, PARVA, GPSM1, CLIP3, PLOD3, EMILIN1, FBN1, COL1A2, LTBP1, SHISAL1, MAGED4B, CLMP, FLNC, CNTNAP1, KIF7, PCOLCE, FKBP10, NPR2, DAPK3, TTYH3, FSTL1, LPAR1, GREM1, NTF3,
VEGFC, TPM4, PXDN, TMTC1, MRC2, GLI2, GAS6, AK5, CLIP2, SERPINH1, ZBTB47, CKAP4, PEA15, TSLIG3A, TAGLN, RTL8C, SEPTIN11, TWIST2, CSPG4, ADGRA2, AHRR, IGFBP5, RP11-1166P10.1, MAP1A, CBARP,
AP2A1, ZNF703, CHPF2, FRMD6, RAB23, PLOD1, KIRREL1, TM6SF2, GPR37, FOXD1, PCDHGA7, PLPPR2, HOXB6, ZDHHC8, ECM1, ADAMTS7, EVI5L, GPX8, SLC2A10, DBN1, BACE1, CAVIN1, MARCHF4, MMP2, CORO2B,
DCTN1, LYPD1, ANXA6, SEC61A1, CERCAM, ZC3H7B, LMF2, ARHGDIA, LARP6, MAP4, F2R, SGCB, PCDHGA4, FOXC2, GALNT5, GABRB1, WLS, TBX2, FZD7, TRPA1, FAM114A1, ATP8B2, ADAMTS5, CALU, POFUT2,
OR1Q1, C11orf24, SMPD1, TNFRSF11B, DRP2, TUBB6, SH3RF3, FNDC4, SSC5D, NT5E, ACTN1, ZNF804A, FN1, FGFR1, TIMP2, WNT16, PCDHGB4, MGAT5, ARSB, COL5A1, ANO10, B3GNT9, PIP5K1C, VIM, NES,
CDH6, CTHRC1, RHBDF1, TPBG, PIK3R2, FIBCD1, FAP, CCDC85B, RAB3B, MEIS3, HOMER3, NUDT11, SMTN, CALD1, COL4A2, TMEM200A, FGF5, SPON2, IKBIP, VAT1L, TEAD3, KDELR3, MYL9, CLDN11, COPZ2,
SRM, MRAS, DDR2, SCYL1, RAB34, FOXF2, COL16A1, NAB2, PCDHGC5, PCDHGB3, SEC24D, TWSG1, KCNMA1, BCAR1, CDK15, CCN2, RIPOR3, DIRAS1, WIZ, INSC, FAM171A2, EPHB2, LGALS1, RAB11FIP5, ACTG2,
SGIP1, CTIF, GYS1, FGF2, SDF4, HTRA1, FGD1, RANGAP1, SCN9A, FBLN5, MICAL2, GNA12, SH3BP4, RIC8A, SEC23A, EDIL3, TNFRSF10D, THBS1, ALDH1L2, SZRD1, RUSC2, CARM1, SH3BP5L, PRKACA, CNRIP1,
DRAP1, RP11-100G15.7, PLIN3, QSOX1, IRS1, GREM2, PSG5, KAZALD1, TMEM200C, ARSI, PAMR1, ZMAT3, ADAM19, KCNF1, RHOC, NCDN, CLIC4, TOR4A, CDKN1A, RPL7AP28, AP2M1, CTD-2228K2.1, SEMA3A, LINC02693, TPM1,
PCDHGA3, ZYX, SCN5A, DUSP14, TSPAN4, ITGA11, XYLT1, MT2A, PCDH18, GPC1, FOXF1, OAF, STC2, FSCN1, NECTIN3, CHST14, MYLK, PPP1R18, NLGN2, HGF, TSHZ3, TLN2, SLC35B2, RP11-178C3.8, BDKRB2
